Gene list: Uterus-myometrial Cell
Species: Homo sapiens
Database: Enrichr library Tabula Sapiens
Set type: marker genes of a cell type
Resource: https://tabula-sapiens-portal.ds.czbiohub.org/

Genes (100):
S100A6, RPS8, RPL14, RPS15, RPS19, RPL13A, TPM1, RPL11, RPL15, LGALS1, C11orf96, TMSB10, RPS4X, RPS24, S100A4, CEBPD, RPLP2, FAU, RPL30, ACTG1, GADD45B, NFKBIA, RPL7A, DES, VIM,
MT-CO3, RPL41, MGP, RPS15A, RPL36, RPL28, B2M, PTMA, DSTN, IER3, RPL21, RPL12, SOD2, TAGLN, ACTA2, RPL35A, FTH1, MT-CO1, RPL5, ADIRF, MT1X, RPS3, CALD1, RPL39, RPS27A,
RPS3A, MT2A, RPS13, MYL9, RPL9, RPS6, RPL29, MT-ND3, TMSB4X, RPS2, RPL23A, EIF1, RPL10A, RPL34, RPS18, IGFBP7, GAPDH, RPL19, EEF1A1, SPARCL1, RPL18, RPS27, TPM2, RPS23, RPS16,
RPL8, TPT1, RPL26, MT-ND2, RPL37, RPL37A, RPS9, RPL35, MT-ND4, RPL3, MT-CO2, RPL18A, RPL6, MYH11, RPL32, RPS14, RPS28, MT-ATP6, ACTG2, NACA, MT-CYB, RPS7, MYL6, RPLP1, FTL
